serine-type peptidase activity
Dictyostelium discoideum, Gene Ontology annotations

Catalysis of the hydrolysis of peptide bonds in a polypeptide chain by a catalytic mechanism that involves a catalytic triad consisting of a serine nucleophile that is activated by a proton relay involving an acidic residue (e.g. aspartate or glutamate) and a basic residue (usually histidine).

Identifier: GO:0008236
Parent terms: is a peptidase activity; is a serine hydrolase activity
Child terms with annotated genes: serine-type endopeptidase activity (33); serine-type exopeptidase activity (17)
Aspect: molecular function
Evidence codes: IEA electronic annotation; IGC genomic context; IMP mutant phenotype; ISS sequence or structural similarity

Genes annotated directly (3):
- DDB_G0295849 (rhomboid family protein): enables, ISS
- tagA (ABC transporter B family protein): enables, IEA; IGC PMID:12456012
- tagC (ABC transporter B family protein): enables, IMP PMID:15897458; IEA

Genes annotated directly: enables, IEA (24):
apeh DDB_G0267742 DDB_G0268856 DDB_G0269018 DDB_G0269350 DDB_G0270252 DDB_G0275693 DDB_G0281415 DDB_G0283033 DDB_G0283049 DDB_G0283989 DDB_G0287357 DDB_G0288363 DDB_G0288631 DDB_G0290333 DDB_G0291952 DDB_G0292866 DDB_G0294635 dpoA mbtps1 tagB tagD tpp1 V4-7

Further genes annotated to more specific terms (22):
DDB_G0271574 DDB_G0274511 DDB_G0274663 DDB_G0275611 DDB_G0277307 DDB_G0278063 DDB_G0278299 DDB_G0278333 DDB_G0279049 DDB_G0280105 DDB_G0281081 DDB_G0281359 DDB_G0284937 DDB_G0289231 DDB_G0289749 DDB_G0290139 DDB_G0290409 DDB_G0291912 DDB_G0292430 DDB_G0292476 DDB_G0293014 pscA
